Organism: Homo sapiens
Source: miEAA, miRTarBase mature

microRNAs (64):
hsa-miR-1197, hsa-miR-6791-3p, hsa-miR-6829-3p, hsa-miR-450a-1-3p, hsa-miR-6842-5p, hsa-miR-6832-3p, hsa-miR-8071, hsa-miR-670-5p, hsa-miR-342-3p, hsa-miR-6778-3p, hsa-miR-6751-5p, hsa-miR-6835-5p, hsa-miR-7975, hsa-miR-4646-3p, hsa-miR-5589-5p, hsa-miR-2276-5p, hsa-miR-6803-5p, hsa-miR-6892-3p, hsa-miR-6745, hsa-miR-5089-5p, hsa-miR-637, hsa-miR-329-3p, hsa-miR-6823-5p, hsa-miR-6866-3p, hsa-miR-3183,
hsa-miR-6836-3p, hsa-miR-3655, hsa-miR-30a-3p, hsa-miR-5004-5p, hsa-miR-6513-5p, hsa-miR-4713-3p, hsa-miR-204-5p, hsa-miR-6752-3p, hsa-miR-216b-3p, hsa-miR-188-5p, hsa-miR-6804-5p, hsa-miR-4800-5p, hsa-miR-769-3p, hsa-miR-4257, hsa-miR-498-5p, hsa-miR-30d-3p, hsa-miR-7110-5p, hsa-miR-6847-5p, hsa-miR-887-5p, hsa-miR-638, hsa-miR-122-5p, hsa-miR-676-5p, hsa-miR-450b-3p, hsa-miR-7110-3p, hsa-miR-3127-5p,
hsa-miR-6728-5p, hsa-miR-642a-5p, hsa-miR-6752-5p, hsa-miR-4433b-5p, hsa-miR-362-3p, hsa-miR-3913-5p, hsa-miR-3122, hsa-miR-4731-5p, hsa-miR-363-5p, hsa-miR-4723-3p, hsa-miR-211-5p, hsa-miR-578, hsa-miR-6769b-3p, hsa-miR-30e-3p

microRNA set: GALNT10
